metalloendopeptidase activity
Homo sapiens, Harmonizome dataset GO Molecular Function Annotations 2025

Catalysis of the hydrolysis of internal, alpha-peptide bonds in a polypeptide chain by a mechanism in which water acts as a nucleophile, one or two metal ions hold the water molecule in place, and charged amino acid side chains are ligands for the metal ions. (Gene Ontology, GO_0004222)

Link: http://amigo.geneontology.org/amigo/term/GO:0004222
Set type: molecular function
Association: gene-molecular function associations from curated gene annotations
Measurement: association by literature curation

Genes (100):
- ACE (angiotensin I converting enzyme)
- ADAM10 (ADAM metallopeptidase domain 10)
- ADAM11 (ADAM metallopeptidase domain 11)
- ADAM12 (ADAM metallopeptidase domain 12)
- ADAM15 (ADAM metallopeptidase domain 15)
- ADAM17 (ADAM metallopeptidase domain 17)
- ADAM18 (ADAM metallopeptidase domain 18)
- ADAM19 (ADAM metallopeptidase domain 19)
- ADAM2 (ADAM metallopeptidase domain 2)
- ADAM20 (ADAM metallopeptidase domain 20)
- ADAM21 (ADAM metallopeptidase domain 21)
- ADAM22 (ADAM metallopeptidase domain 22)
- ADAM23 (ADAM metallopeptidase domain 23)
- ADAM28 (ADAM metallopeptidase domain 28)
- ADAM29 (ADAM metallopeptidase domain 29)
- ADAM30 (ADAM metallopeptidase domain 30)
- ADAM32 (ADAM metallopeptidase domain 32)
- ADAM33 (ADAM metallopeptidase domain 33)
- ADAM7 (ADAM metallopeptidase domain 7)
- ADAM8 (ADAM metallopeptidase domain 8)
- ADAM9 (ADAM metallopeptidase domain 9)
- ADAMDEC1 (ADAM like decysin 1)
- ADAMTS1 (ADAM metallopeptidase with thrombospondin type 1 motif 1)
- ADAMTS10 (ADAM metallopeptidase with thrombospondin type 1 motif 10)
- ADAMTS12 (ADAM metallopeptidase with thrombospondin type 1 motif 12)
- ADAMTS13 (ADAM metallopeptidase with thrombospondin type 1 motif 13)
- ADAMTS14 (ADAM metallopeptidase with thrombospondin type 1 motif 14)
- ADAMTS15 (ADAM metallopeptidase with thrombospondin type 1 motif 15)
- ADAMTS16 (ADAM metallopeptidase with thrombospondin type 1 motif 16)
- ADAMTS17 (ADAM metallopeptidase with thrombospondin type 1 motif 17)
- ADAMTS18 (ADAM metallopeptidase with thrombospondin type 1 motif 18)
- ADAMTS19 (ADAM metallopeptidase with thrombospondin type 1 motif 19)
- ADAMTS2 (ADAM metallopeptidase with thrombospondin type 1 motif 2)
- ADAMTS20 (ADAM metallopeptidase with thrombospondin type 1 motif 20)
- ADAMTS3 (ADAM metallopeptidase with thrombospondin type 1 motif 3)
- ADAMTS4 (ADAM metallopeptidase with thrombospondin type 1 motif 4)
- ADAMTS5 (ADAM metallopeptidase with thrombospondin type 1 motif 5)
- ADAMTS6 (ADAM metallopeptidase with thrombospondin type 1 motif 6)
- ADAMTS7 (ADAM metallopeptidase with thrombospondin type 1 motif 7)
- ADAMTS8 (ADAM metallopeptidase with thrombospondin type 1 motif 8)
- ADAMTS9 (ADAM metallopeptidase with thrombospondin type 1 motif 9)
- ADAMTSL2 (ADAMTS like 2)
- AFG3L2 (AFG3 like matrix AAA peptidase subunit 2)
- ASTL (astacin like metalloendopeptidase)
- BMP1 (bone morphogenetic protein 1)
- CLCA1 (chloride channel accessory 1)
- CLCA2 (chloride channel accessory 2)
- CLCA4 (chloride channel accessory 4)
- ECE1 (endothelin converting enzyme 1)
- ECEL1 (endothelin converting enzyme like 1)
- EEF1AKMT4-ECE2 (EEF1AKMT4-ECE2 readthrough)
- IDE (insulin degrading enzyme)
- KEL (Kell metallo-endopeptidase (Kell blood group))
- KLK6 (kallikrein related peptidase 6)
- MBTPS2 (membrane bound transcription factor peptidase, site 2)
- MEP1A (meprin A subunit alpha)
- MEP1B (meprin A subunit beta)
- MIPEP (mitochondrial intermediate peptidase)
- MMEL1 (membrane metalloendopeptidase like 1)
- MMP1 (matrix metallopeptidase 1)
- MMP10 (matrix metallopeptidase 10)
- MMP11 (matrix metallopeptidase 11)
- MMP12 (matrix metallopeptidase 12)
- MMP13 (matrix metallopeptidase 13)
- MMP14 (matrix metallopeptidase 14)
- MMP15 (matrix metallopeptidase 15)
- MMP16 (matrix metallopeptidase 16)
- MMP17 (matrix metallopeptidase 17)
- MMP19 (matrix metallopeptidase 19)
- MMP2 (matrix metallopeptidase 2)
- MMP21 (matrix metallopeptidase 21)
- MMP23B (matrix metallopeptidase 23B)
- MMP24 (matrix metallopeptidase 24)
- MMP25 (matrix metallopeptidase 25)
- MMP26 (matrix metallopeptidase 26)
- MMP27 (matrix metallopeptidase 27)
- MMP28 (matrix metallopeptidase 28)
- MMP3 (matrix metallopeptidase 3)
- MMP7 (matrix metallopeptidase 7)
- MMP8 (matrix metallopeptidase 8)
- MMP9 (matrix metallopeptidase 9)
- NLN (neurolysin)
- NRDC (nardilysin convertase)
- OMA1 (OMA1 zinc metallopeptidase)
- PAPPA (pappalysin 1)
- PAPPA2 (pappalysin 2)
- PHEX (phosphate regulating endopeptidase X-linked)
- PITRM1 (pitrilysin metallopeptidase 1)
- PMPCB (peptidase, mitochondrial processing subunit beta)
- PRSS2 (serine protease 2)
- RCE1 (Ras converting CAAX endopeptidase 1)
- SPG7 (SPG7 matrix AAA peptidase subunit, paraplegin)
- SPRTN (SprT-like N-terminal domain)
- THOP1 (thimet oligopeptidase 1)
- TLL1 (tolloid like 1)
- TLL2 (tolloid like 2)
- TMPRSS6 (transmembrane serine protease 6)
- TRABD2A (TraB domain containing 2A)
- TRABD2B (TraB domain containing 2B)
- ZMPSTE24 (zinc metallopeptidase STE24)
